Fibroblast:Embryonic Stem Cell
Homo sapiens, Enrichr library CellMarker Augmented 2021

Set type: marker genes of a cell type
Resource: http://biocc.hrbmu.edu.cn/CellMarker/

Genes (100):
ADAM33 ADAMTS12 ADAMTSL1 ADGRL4 ANGPTL2 ANK2 ANTXR1 BGN BOC C1QTNF5 CACNA2D1 CADM3 CDH11 CLIP3 COL11A1 COL16A1 COL1A1 COL1A2 COL3A1 COL4A1 COL4A2 COL5A1 COL5A2 COL6A1 CRMP1
CRYAB CXCL12 DCN DDR2 DKK3 DOK5 DPYSL3 DZIP1 EDIL3 EDNRA EFS FBLN1 FBN1 FBXL7 FERMT2 FGF1 FGF2 FIBIN FRZB FSTL1 GAP43 GJA1 GPR176 HEPH IGFBP5
ISLR LDB2 LMOD1 LRCH2 LUM MAP1B MFAP4 MMP2 MRGPRF MXRA5 NACAD NES NFASC NFATC4 NTM OLFML3 OPCML PABPC5 PAMR1 PCDH18 PCDHGB7 PDGFRA PDGFRB PDZRN3 PHLDB1
PLPPR4 POSTN PRICKLE2 PRRX1 PTN RASL12 RGS4 RUNX1T1 SCARA3 SEMA5A SFRP1 SLIT3 SPARC SPOCK1 SULF1 TCEAL7 TEK THBS2 THY1 TLN2 TMEM35A TMEM47 TRPC4 TSPAN11 ZNF423
